Organism: Mus musculus
Source: MSigDB 2026.2.Mm, Mammalian Phenotype Ontology

Members (15):
Adamts3, Agtr2, Bmp4, Cyfip2, Dlg1, Fstl1, Gas2l2, Lzts2, Nfia, Pax2, Pdgfra, Ret, Smpd4, Tshz3, Vamp5

Gene list: MP_DILATED_URETER
abnormal distention of one or both ureters due to accumulation of fluid
Exact source: MP:0003586
